Organism: Drosophila melanogaster
Source: Alliance of Genome Resources curated wild-type expression

Genes expressed here (33):
- ppk (pickpocket): (adult stage, in situ reporter) PMID:19249273
- EcR (Ecdysone receptor): (adult stage, immunohistochemistry) PMID:21507325
- trol (terribly reduced optic lobes): (adult stage, in situ reporter) PMID:22841645
- loj (logjam): (adult stage, immunohistochemistry) PMID:22554671
- p24-2 (p24-related-2): (adult stage, immunohistochemistry) PMID:22554671
- dsx (doublesex): (adult stage, in situ reporter) PMID:20454565
- fru (fruitless): (adult stage, in situ reporter) PMID:19249273
- coil (coilin): (adult stage, immunohistochemistry) PMID:19158395
- Trp1 (Translocation protein 1): (adult stage, northern) PMID:7957091
- vvl (ventral veins lacking): (adult stage, immunohistochemistry) PMID:20457811
- CecA1 (Cecropin A1): (adult stage, in situ reporter) PMID:20457811
- Hsp60C (Heat shock protein 60C): (adult stage, RNA in situ) PMID:16385159
- CG9308 (uncharacterized protein): (adult stage, immunohistochemistry) PMID:22554671
- Vha26 (Vacuolar H[+]-ATPase 26kD subunit): (adult stage, RNA in situ) PMID:15855386
- Sry-beta (Serendipity beta): (adult stage, in situ reporter) PMID:7700229
- crb (crumbs): (adult stage, protein expression) PMID:28306104
- CG10527 (uncharacterized protein): (adult stage, immunohistochemistry) PMID:20833126
- path (pathetic): (adult stage, in situ reporter) PMID:12324947; (adult stage, in situ reporter) PMID:21425087
- p24-1 (p24-related-1): (adult stage, immunohistochemistry) PMID:22554671
- Fuca (alpha-L-fucosidase): (adult stage, RNA in situ) PMID:18556148; (adult stage, RT-PCR) PMID:18556148
- Met (Methoprene-tolerant): (adult stage, in situ reporter) PMID:28522854
- Desat1 (Desaturase 1): (adult stage, RT-PCR) PMID:19829381
- SecCl (Secretory chloride channel): (adult stage, in situ reporter) PMID:27172217
- C1GalTA (Core 1 Galactosyltransferase A): (adult stage, RNA in situ) PMID:18985719
- eca (eclair): (adult stage, immunohistochemistry) PMID:22554671
- Anp (Andropin): (adult stage, RNA in situ) PMID:1899226
- Nhe2 (Na[+]/H[+] hydrogen exchanger 2): (adult stage, immunohistochemistry) PMID:18628302
- CrzR (Corazonin receptor): (adult stage, in situ reporter) PMID:23197833
- Gld (Glucose dehydrogenase): (adult stage, northern) PMID:3024970
- bai (baiser): (adult stage, immunohistochemistry) PMID:22554671
- CrebA (Cyclic-AMP response element binding protein A): (adult stage, transcript expression) PMID:1508208
- CG8708 (uncharacterized protein): (adult stage, RNA in situ) PMID:18985719
- Vha68-3 (Vacuolar H[+] ATPase 68kD subunit 3): (adult stage, RNA in situ) PMID:15855386

Further genes annotated to more specific terms (17):
Lgr3, SREBP, qtc, bond, intr, Btk, per, lncRNA:roX1, unc-4, lncRNA:sphinx, mfas, dlg1, Gr8a, CG9519, tim, Rab11, da

Structure: ejaculatory duct
Unpaired duct that connects the male accessory glands and vasa deferentia to the aedeagus in the adult male genitalia. It is divided in an anterior ejaculatory duct and a posterior ejaculatory duct, separated by the ejaculatory bulb (Miller, 1941).
Identifier: FBbt:00004965
Parent terms: is a male-specific anatomical entity; is a duct; part of adult; part of male reproductive system
Child terms with annotated genes: ejaculatory bulb (29); ejaculatory duct epithelium (4)
